# FLT1 (fms related receptor tyrosine kinase 1)

Organism: Homo sapiens
Source: KEA3, GTEx.coexp library
Content: genes co-expressed with the kinase across GTEx samples

Co-expressed genes (300):
ABCD4, ABLIM3, ACER2, ACVRL1, ADAMTS9, ADCY4, ADGRF5, ADGRL2, ADGRL4, AFAP1L1, ANGPT2, ANGPTL4, ANKRD20A8P, ANO2, APOL3, APOLD1, AQP7, ARAP3, ARHGAP29, ARHGAP31, ARHGEF15, ARL15, ASAH1, AVPR2, BCAM,
BCL6B, BMP6, BTNL9, C16orf89, C1QTNF5, CALCRL, CASKIN2, CAV2, CAVIN2, CCDC85A, CD300LG, CD34, CD36, CD59, CD93, CDC37, CDH5, CLDN5, CLEC14A, CLEC1A, CLIC2, CMAHP, COL23A1, COX4I2, CPNE8,
CPQ, CRYGN, CSGALNACT1, CTSB, CYGB, CYYR1, DAPK2, DIPK2B, DLC1, DLL4, DOCK6, DOCK9, DUSP6, EBF2, EBF3, ECSCR, EDNRB, EFNB2, EGFL7, ELK3, EMCN, ENG, ENTREP1, EPAS1, EPB41L4A,
EPOR, ERG, ESAM, ETS1, F2RL3, F8, FABP4, FAM110D, FAM124B, FAM162B, FAM167B, FAM241A, FGD5, FLT4, FNBP1L, FOXE1, FRMD3, FZD4, GALNT18, GARRE1, GGT5, GIMAP5, GIMAP7, GIMAP8, GJA4,
GLIS3, GNA14, GNG11, GOLGA8M, GPR4, GPX3, GRK1, HBEGF, HEG1, HEY1, HHEX, HID1-AS1, HIGD1B, HIPK3, HOOK3, HSP90B1, HSPA12B, HTR1F, ICAM2, IL15, IL3RA, INHBB, INPP5J, ITM2A, IYD,
JAM2, KANK3, KATNAL2, KBTBD2, KCNJ16, KCNJ8, KCTD12, KDR, KLHL14, LCN12, LDB2, LHFPL6, LHX6, LIFR, LINC00622, LINC01140, LINC01508, LINC01571, LINC01929, LINC02237, LIPG, LNCNEF, LRP2, LRRC32, LRRC8C,
MEOX1, MFAP3, MIR3907, MMRN1, MMRN2, MOCS1, MPPED2, MSANTD2, MT-ATP6, MT-ND2, MT-ND3, MYCT1, NEDD9, NES, NFIB, NHERF2, NKX2-1, NKX2-1-AS1, NOD1, NOS3, NOSTRIN, NOTCH4, NRP1, PABPC4L, PALM2AKAP2,
PARM1, PAX8, PCAT19, PCDH12, PDE8B, PDGFB, PEAR1, PIK3C2A, PIK3R3, PKD1L1, PKHD1L1, PKN3, PLEKHG1, PLEKHH1, PLPP1, PLPP3, PLVAP, PLXND1, PODXL, PPARG, PPFIBP1, PREX2, PRTG, PTCSC2, PTPRB,
PTPRM, PZP2P, RAB11B, RAMP2, RAMP3, RAPGEF3, RASIP1, RASSF4, RBM17, RBMS2, RBMS3, RBP7, RCBTB1, RGL3, RHOJ, RIPOR1, RMST, ROBO4, RPGR, S100A13, S1PR1, SASH1, SCARF1, SDC2, SEC14L1,
SEMA3G, SFTA3, SHANK3, SHE, SHROOM4, SLC25A29, SLC26A4, SLC26A7, SLC35G2, SLC5A4, SLC5A8, SLCO2A1, SLCO4A1, SLFN11, SMAD6, SNAI1, SNRK, SNX1, SOX17, SOX18, SPAAR, SPRED1, SPRED2, SPRY1, SPRY4,
SPTBN1, ST3GAL1, ST6GALNAC3, ST8SIA6, STARD8, STC1, STEAP4, STOM, STX12, SUCNR1, TAL1, TAMALIN, TCF15, TCF4, TCIM, TDRP, TEK, TG, TGFBR2, TIE1, TIMP3, TIMP4, TINAGL1, TM4SF1, TM4SF18,
TMEM204, TMEM255B, TMEM44, TMEM88, TNFAIP1, TNS2, TPO, TSHR, USHBP1, UTRN, VEGFA, VEGFB, VEGFC, VWF, WDR72, WNT11, YES1, ZBED3-AS1, ZNF114, ZNF160, ZNF208, ZNF22, ZNF366, ZNF676, ZNF804B
